Organism: Homo sapiens
Source: Harmonizome dataset DisGeNET Gene-Disease Associations
Set type: disease
Association: gene-disease associations curated from genetic association studies
Measurement: genetic association by data aggregation from genome-wide association and other genetic association studies

Genes (9):
- C3 (complement C3)
- DCN (decorin)
- GALNS (galactosamine (N-acetyl)-6-sulfatase)
- GAST (gastrin)
- HLA-DRB1 (major histocompatibility complex, class II, DR beta 1)
- MNT (MAX network transcriptional repressor)
- MYOM2 (myomesin 2)
- PAGR1 (PAXIP1 associated glutamate rich protein 1)
- TNF (tumor necrosis factor)

Set: Acute Glomerulonephritis
Link: https://www.disgenet.org/browser/0/1/0/C0156221
